Curated Gene Ontology annotations of one organism
Evidence codes: IDA direct assay; IMP mutant phenotype

naphthalene catabolic process (biological process, GO:1901170)
- nsaD (2-hydroxychromene-2-carboxylate isomerase): involved in, IMP PMID:16804169
- nsaE (Trans-O-hydroxybenzylidenepyruvate hydratase-aldolase): involved in, IDA PMID:16804169
- nsaC (1,2-dihydroxynaphthalene dioxygenase): involved in, IMP PMID:16804169

2-hydroxychromene-2-carboxylate isomerase activity (molecular function, GO:0018845)
- nsaD: enables, IDA PMID:16804169

aldehyde-lyase activity (molecular function, GO:0016832)
- nsaE: enables, IDA PMID:8486638

oxidoreductase activity, acting on single donors with incorporation of molecular oxygen, incorporation of two atoms of oxygen (molecular function, GO:0016702)
- nsaC: enables, IDA PMID:2050635

Organism: Sphingobium xenophagum
